Golgi trans cisterna
Rattus norvegicus, Gene Ontology annotations

The Golgi cisterna farthest from the endoplasmic reticulum; the final processing compartment through which proteins pass before exiting the Golgi apparatus; the compartment in which N-linked protein glycosylation is completed.

Identifier: GO:0000138
Parent terms: is a Golgi cisterna
Child terms with annotated genes: Golgi trans cisterna membrane (2)
Aspect: cellular component
Evidence codes: IBA biological aspect of ancestor; IDA direct assay; IEA electronic annotation; ISO sequence orthology; ISS sequence or structural similarity

Genes annotated directly (9):
- B4galt1 (beta-1,4-galactosyltransferase 1): located in, ISO
- Golga5 (golgin A5): located in, IDA PMID:12656988
- Hid1 (HID1 domain containing): is active in, IBA | located in, IEA; ISO
- Sgms1 (sphingomyelin synthase 1): located in, ISO
- St6gal1 (ST6 beta-galactoside alpha-2,6-sialyltransferase 1): located in, IDA PMID:12626411
- Tmem59 (transmembrane protein 59): located in, ISO
- Yipf1 (Yip1 domain family, member 1): located in, ISS; ISO
- Yipf2 (Yip1 domain family, member 2): located in, ISS; IEA; ISO
- Yipf6 (Yip1 domain family, member 6): located in, ISS; IEA; ISO

Further genes annotated to more specific terms (1):
St3gal1
